Gene list: hsa-miR-4290
Species: Homo sapiens
Database: Harmonizome dataset TargetScan Predicted Nonconserved microRNA Targets
Link: http://www.targetscan.org/cgi-bin/targetscan/vert_70/targetscan.cgi?mirg=hsa-miR-4290
Set type: microRNA
Association: target gene-microRNA associations predicted using nonconserved miRNA seed sequences
Measurement: association by computational motif search

Genes (439):
ANTXR1, APOL2, ALOXE3, CAMSAP1, NYX, ERBB3, ZNF586, CPOX, SLC6A3, RPE, TNKS, CFLAR, UCN2, CACUL1, CLN6, PLD2, AQP11, RPEL1, BUB3, PLEKHG7, GPX1, C5, TM2D2, KLHL33, ABHD12,
VPS13A, ZNF541, TRMT6, GIPC3, NSRP1, SUN1, TECRL, KLF6, PRKDC, RPS6KL1, MS4A6A, GPR45, CERS5, IGFN1, KRTAP9-4, KRTAP9-3, CST6, PTPN5, RND2, INSR, KCTD21, RHOJ, NAA11, NUDT4, MAGEA5P,
CASP14, RAB15, AWAT1, HTR7, CDADC1, PYCR1, LOC100533997, NAT9, WNT11, EEPD1, NUP188, CSN1S1, F7, ASB6, CDV3, CORO1C, SSTR3, HYAL2, SLC25A20, RAB11FIP3, TMEM158, SETDB2, USO1, ATXN10, FCMR,
C2CD2, MFGE8, KRTAP9-9, NOP9, IKZF1, C16orf89, COPS6, KRT77, STK32C, KRTAP9-2, KRTAP9-8, PRMT1, KIRREL3, CCDC110, MAPK8IP1, CACNB3, TEKT2, FRAT1, UNC5D, DDHD1, KCNA7, SEL1L3, ANKRD54, PROK1, CBX2,
ANO2, TMSB4Y, SMIM8, SMCR8, TBX3, COX19, LSMEM2, FKBP10, CHD3, SRGAP3, MMP8, FBXL20, FGF4, TNFRSF8, LANCL1, FAM181A, SPRED2, PNPLA5, ARHGEF17, JRK, PPP3CB, KIFC1, ZFAND2B, ASAP3, SESN2,
TNRC6C, CD5, RPP30, ARHGEF1, MOCS1, ZNF22-AS1, CDK9, ITGA11, HLA-E, ZNF444, AP1M2, MYO9B, COL4A1, ZNF44, SH2D5, ZBTB47, IDO2, PHC2, PICK1, FAM168A, CSDC2, CALR, MTFP1, SMYD1, ANKLE1,
FNDC5, ADRA2A, DUSP4, UAP1L1, PSME3IP1, NOTCH4, ZNF185, TMEM121, SMAD3, KIAA0040, UGT3A1, SESN1, NUMB, ARF3, CAPZA1, TRIM71, SCMH1, ALDH1A3, TRIB1, CRP, PPP2R5B, CDKN1B, SLC44A2, SSTR5, CCDC9B,
KRT76, ABCB9, BRF1, SIGLEC1, TAOK2, GRB10, CCN1, ECM1, SLITRK1, ELF4, ADIG, MAML3, OS9, MZB1, ZBED4, PHLDA3, CENPH, LSM11, ZNF337, ARHGAP10, PLA2G12A, CNTF, CABP5, TRIM7, KAT8,
MPRIP, PRR15L, CDON, SHB, NUTM2A, SUSD5, MYL9, CA13, TP53I11, ZNF70, PSMD8, SLC6A2, SLAMF7, RACGAP1, NRIP3, EVI5L, FAM53C, ADGRB1, ALKBH4, FRMPD4, SSBP3, KCNK3, COL4A2, DCUN1D3, NKAIN1,
PYGO2, DUSP9, EHD1, HTRA3, MUC6, CAPN2, PGAM5, PRDM4, SORCS2, ACE, CCDC8, LARGE1, ULK3, PCDH1, CAMKV, NAALADL2, APBA2, SIRT5, QSOX2, DDN, MAPKAPK2, TMEM119, PTPN2, TRAF3, ZNF768,
ESPNL, MXD3, TBXAS1, LEP, NUTM2F, CD81, NUTM2G, TAF5L, TMC7, SLC16A6, STARD4, CD44, PAPLN, ADAM33, INHBB, RGS12, NCAPH, MYO1D, PLEKHN1, ADORA1, CCNF, VENTX, FUT5, AGPAT2, PODXL,
ST3GAL4, SACK1G, PEX14, DHCR7, BIN3, KALRN, CHERP, BRWD1, LYL1, RAX, KCNB1, MYRF, SLC25A42, RILPL1, FAT2, SAMD11, TMEM101, PPM1D, H2AX, GNAO1, EHMT2, CLEC3B, NSD1, ICA1, PDCD1,
NNAT, EZR, UBALD2, OGFOD3, LRRN4CL, RIC8A, NDRG1, FUT4, ZNF329, SYNGR2, ACP1, FERRY3, ERRFI1, LAX1, TVP23C-CDRT4, MAP6D1, UBL4B, ADAMTS6, SPATA12, LYPD5, ADD2, KCNT1, LZTS1, NIBAN2, ZBTB46,
CDRT4, TYSND1, DNAJB5, MTERF1, FGFR1, WNT7B, NOL10, HELZ2, SRRM3, RHPN1, KHNYN, ZMIZ2, CLCF1, SLC13A4, RGS17, ROGDI, SNAI1, CYB561D1, SYNPO, BMS1, SS18L1, WIPF2, DDAH1, ADAM11, ZFR2,
SOCS3, CYP2W1, SYN3, TTLL12, ZNF229, PRKACA, ARL11, TEX22, ASB2, KCTD20, FUT6, PAFAH1B1, CNGB1, FSTL1, KBTBD12, TRIM46, RPL22L1, HYCC2, AP5B1, ADGRD1, ZNF662, MICAL3, CRB2, SMARCC1, CA3,
TRH, ADGRF3, NANOS2, MEF2C, OLIG3, HHIPL1, KCNJ11, MSTO1, GPR132, NCLN, TYRO3, CEP68, KIF13B, ACER2, GFRA2, TESMIN, STMN1, OTUB1, BAIAP2, EPB41, CCBE1, GUCD1, PSME3, CBR4, DHRS9,
SLC25A26, PPP1R13L, LSM14B, TOR1A, SERTAD2, RNASEH2C, GTPBP10, SECTM1, PPP1R35, USH1G, DUOX2, LRP1B, KLHL26, ZNF319, SLC19A4P, ORMDL1, EZH1, ENGASE, KRTAP17-1, SLC6A15, MYO5C, OSBP, TRIM65, DUSP8, TRABD2B,
CNTLN, ARSI, ACSS3, PNPLA4, CANT1, HTR4, PAFAH1B2, GATA2, MEF2D, CCDC149, CRK, ACSL1, MGA, UCK2
